# rRNA binding

Organism: Mus musculus
Source: Gene Ontology annotations
Aspect: molecular function
Evidence codes: IBA biological aspect of ancestor; IDA direct assay; IEA electronic annotation; ISO sequence orthology; ISS sequence or structural similarity

Binding to a ribosomal RNA.

Genes annotated directly (13):
- Taco1 (translational activator of mitochondrially encoded cytochrome c oxidase I): enables, IDA PMID:27319982
- Rbfa (ribosome binding factor A): enables, IEA; ISO
- Ptcd3 (pentatricopeptide repeat domain 3): enables, IEA; ISS; IBA; ISO
- Eri1 (exoribonuclease 1): enables, IDA PMID:18438418
- Gtpbp10 (GTP-binding protein 10 (putative)): enables, IEA; ISO
- Rnasel (ribonuclease L (2', 5'-oligoisoadenylate synthetase-dependent)): enables, ISO
- Tlr13 (toll-like receptor 13): enables, IDA PMID:22821982; IDA PMID:22896636
- Mterf4 (mitochondrial transcription termination factor 4): enables, IEA; ISO PMID:21531335
- Eral1 (Era like 12S mitochondrial rRNA chaperone 1): enables, ISS; IBA; IEA; ISO
- Npm1 (nucleophosmin 1): enables, IDA PMID:15596447; IDA PMID:18809582; IEA; ISO
- Ptcd1 (pentatricopeptide repeat domain 1): enables, IDA (has input RNAcentral:URS000058010A_10090) PMID:29617655
- Nol12 (nucleolar protein 12): enables, IBA; ISO PMID:16430885
- Sbds (SBDS ribosome maturation factor): enables, IEA; ISO

Genes annotated directly: enables, IEA (8):
- Brix1 (BRX1, biogenesis of ribosomes)
- Imp3 (IMP3, U3 small nucleolar ribonucleoprotein)
- Imp4 (IMP4, U3 small nucleolar ribonucleoprotein)
- Mrpl20 (mitochondrial ribosomal protein L20)
- Mrps6 (mitochondrial ribosomal protein S6)
- Rpf1 (ribosome production factor 1 homolog)
- Rpl23a (ribosomal protein L23A)
- Rpl9 (ribosomal protein L9)

Genes annotated directly: enables, IBA (4):
- Mrps7 (mitchondrial ribosomal protein S7)
- Emg1 (EMG1 N1-specific pseudouridine methyltransferase)
- Rps5 (ribosomal protein S5)
- Utp25 (UTP25 small subunit processome component)

Genes annotated directly: enables, ISS; IEA; ISO (7):
- Ddx21 (DExD box helicase 21)
- Ddx28 (DEAD box helicase 28)
- Fastkd2 (FAST kinase domains 2)
- Fastkd5 (FAST kinase domains 5)
- Mrps27 (mitochondrial ribosomal protein S27)
- Ngrn (neugrin, neurite outgrowth associated)
- Rcc1l (reculator of chromosome condensation 1 like)

Genes annotated directly: enables, IEA; IBA (4):
Mrpl16, Ppan, Rpf2, Rps9

Further genes annotated to more specific terms (39):
- Bop1 (block of proliferation 1)
- Cavin1 (caveolae associated 1)
- Cirbp (cold inducible RNA binding protein)
- Ddx55 (DEAD box helicase 55)
- Eef2 (eukaryotic translation elongation factor 2)
- Gtf3a (general transcription factor III A)
- Hmgb1 (high mobility group box 1)
- Lipe (lipase E, hormone sensitive type)
- Map3k20 (mitogen-activated protein kinase kinase kinase 20)
- Mdm2 (MDM2 proto-oncogene)
- Mrpl11 (mitochondrial ribosomal protein L11)
- Mrpl18 (mitochondrial ribosomal protein L18)
- Mrps18a (mitochondrial ribosomal protein S18A)
- Mrps18c (mitochondrial ribosomal protein S18C)
- Mtg2 (mitochondrial ribosome associated GTPase 2)
- Nop53 (NOP53 ribosome biogenesis factor)
- Nsun4 (NOL1/NOP2/Sun domain family, member 4)
- Nucleolin (nucleolin multifunctional protein)
- Pes1 (pescadillo ribosomal biogenesis factor 1)
- Rpl11 (ribosomal protein L11)
- Rpl12 (ribosomal protein L12)
- Rpl17 (ribosomal protein L17)
- Rpl19 (ribosomal protein L19)
- Rpl23 (ribosomal protein L23)
- Rpl3 (ribosomal protein L3)
- Rpl37a (ribosomal protein L37a)
- Rpl4 (ribosomal protein L4)
- Rpl5 (ribosomal protein L5)
- Rpl6 (ribosomal protein L6)
- Rpl7 (ribosomal protein L7)
- Rpl8 (ribosomal protein L8)
- Rplp0 (ribosomal protein lateral stalk subunit P0)
- Rps13 (ribosomal protein S13)
- Rps3 (ribosomal protein S3)
- Rpusd4 (RNA pseudouridylate synthase domain containing 4)
- Rrs1 (ribosome biogenesis regulator 1)
- Snord87 (small nucleolar RNA, C/D box 87)
- Tst (thiosulfate sulfurtransferase, mitochondrial)
- Utp23 (UTP23 small subunit processome component)

Identifier: GO:0019843
Parent terms: is a RNA binding
Child terms with annotated genes: 5S rRNA binding (14); rRNA modification guide activity (1); rRNA primary transcript binding (5); large ribosomal subunit rRNA binding (15); small ribosomal subunit rRNA binding (8); 5.8S rRNA binding (5)
